Compounds and their targets, Probes & Drugs
Organism: Homo sapiens

BMS711939: PPARG (biochemical pActivity 5.35; cellular pActivity 5.35); PPARA (biochemical pActivity 7.01; cellular pActivity 8.35)
BMS-687453: PPARG (biochemical pActivity 5.39; cellular pActivity 5.4); PPARA (cellular pActivity 6.31)
LJ570: PPARG (biochemical pActivity 5.43; cellular pActivity 6.92); PPARA (cellular pActivity 5.98)
GNE-6468: PPARG (biochemical pActivity 5.47); RORC (biochemical pActivity 8.7; cellular pActivity 7.89)
PD189678: PPARG (biochemical pActivity 5.59; cellular pActivity 5.41); SCN9A (biochemical pActivity 5.32); PPARA (biochemical pActivity 5.35; cellular pActivity 6.63)
GW2433: PPARG (biochemical pActivity 5.6); PPARD (agonist; biochemical pActivity 6.6); PPARA (biochemical pActivity 6.77)
PD228484: PPARG (biochemical pActivity 5.68)
CAY10573: PPARG (biochemical pActivity 5.69; cellular pActivity 5.41); PPARD (biochemical pActivity 5.62; cellular pActivity 5.31); PPARA (biochemical pActivity 5.35; cellular pActivity 5.61)
(±)9-HODE: PPARG (biochemical pActivity 5.7); GPR132 (cellular pActivity 5.12)
(E)-6-Nitrooctadec-5-enoic Acid: PPARG (biochemical pActivity 5.76)
(E)-5-Nitrooctadec-5-enoic Acid: PPARG (biochemical pActivity 5.78)
CXA-10: PPARG (biochemical pActivity 5.79)
PPARα/δ agonist 1: PPARG (biochemical pActivity 5.88; cellular pActivity 5.73); PPARA (biochemical pActivity 8.15; cellular pActivity 8.13); PPARD (biochemical pActivity 8.08; cellular pActivity 8.02)
PD227136: PPARG (biochemical pActivity 5.93)
PD189145: PPARG (biochemical pActivity 6.07; cellular pActivity 8.05); SCN9A (biochemical pActivity 6.89); PPARA (biochemical pActivity 6.89; cellular pActivity 8.0)
(E)-9-Nitrohexadec-9-enoicAcid: PPARG (biochemical pActivity 6.08)
PLOGLITAZONE: PPARG (biochemical pActivity 6.08)
PD-068235: PPARG (biochemical pActivity 6.09)
GNE-0946: PPARG (biochemical pActivity 6.19); RORC (biochemical pActivity 8.7; cellular pActivity 8.4)
(E)-10-Nitrohexadec-9-enoic Acid: PPARG (biochemical pActivity 6.2)
PD004327: PPARG (biochemical pActivity 6.29; cellular pActivity 5.76)
PD229195: PPARG (biochemical pActivity 6.39)
(E)-13-Nitrooctadec-12-enoic Acid: PPARG (biochemical pActivity 6.46); PPARA (biochemical pActivity 5.96)
PD219094: PPARG (biochemical pActivity 6.49)
PD132299: PPARG (biochemical pActivity 6.5)
CHLOROCYCLINONE D: PPARG (biochemical pActivity 6.54; cellular pActivity 5.36)
MRL-871: PPARG (biochemical pActivity 6.64); RORC (inverse agonist; biochemical pActivity 7.8; cellular pActivity 8.22)
ROSIGLITAZONE MALEATE: PPARG (biochemical pActivity 6.65)
SR 1903: PPARG (biochemical pActivity 6.68); RORC (cellular pActivity 7.16)
CHLOROCYCLINONE A: PPARG (biochemical pActivity 6.78; cellular pActivity 5.16)
CHLOROCYCLINONE C: PPARG (biochemical pActivity 6.97; cellular pActivity 6.22)
CHLOROCYCLINONE B: PPARG (biochemical pActivity 6.9; cellular pActivity 5.85)
SKLB102: PPARG (biochemical pActivity 7.0)
PD083268: PPARG (biochemical pActivity 7.07); PPARA (biochemical pActivity 5.0)
PD083704: PPARG (biochemical pActivity 7.19); PPARA (biochemical pActivity 5.94)
SR 1664: PPARG (biochemical pActivity 7.1; cellular pActivity 5.37)
PD084648: PPARG (biochemical pActivity 7.21); PPARA (biochemical pActivity 5.16)
Avandia: PPARG (biochemical pActivity 7.22)
(E)-12-Nitrooctadec-12-enoic Acid: PPARG (biochemical pActivity 7.41); PPARA (biochemical pActivity 5.8)
PD081203: PPARG (biochemical pActivity 7.46); PPARA (biochemical pActivity 5.0)
